Set: PC(22:2(13Z,16Z)/22:2(13Z,16Z))
Species: Homo sapiens
Database: Harmonizome dataset HMDB Metabolites of Enzymes
Link: http://www.hmdb.ca/metabolites/HMDB08612
Set type: metabolite
Association: protein-metabolite associations by manual literature curation
Measurement: association by literature curation

Genes (77):
- ABCB4 (ATP binding cassette subfamily B member 4)
- APOA5 (apolipoprotein A5)
- ARFGAP1 (ARF GTPase activating protein 1)
- ATP10A (ATPase phospholipid transporting 10A (putative))
- ATP10B (ATPase phospholipid transporting 10B (putative))
- ATP10D (ATPase phospholipid transporting 10D (putative))
- ATP11A (ATPase phospholipid transporting 11A)
- ATP11B (ATPase phospholipid transporting 11B (putative))
- ATP11C (ATPase phospholipid transporting 11C (ATP11C blood group))
- ATP8A1 (ATPase phospholipid transporting 8A1)
- ATP8A2 (ATPase phospholipid transporting 8A2)
- ATP8B1 (ATPase phospholipid transporting 8B1)
- ATP8B2 (ATPase phospholipid transporting 8B2)
- ATP8B3 (ATPase phospholipid transporting 8B3)
- ATP8B4 (ATPase phospholipid transporting 8B4 (putative))
- ATP9A (ATPase phospholipid transporting 9A)
- BDH1 (3-hydroxybutyrate dehydrogenase 1)
- CEPT1 (choline/ethanolamine phosphotransferase 1)
- CHKA (choline kinase alpha)
- CHPT1 (choline phosphotransferase 1)
- CLC (Charcot-Leyden crystal galectin)
- LCAT (lecithin-cholesterol acyltransferase)
- LPCAT1 (lysophosphatidylcholine acyltransferase 1)
- LPCAT2 (lysophosphatidylcholine acyltransferase 2)
- LPCAT3 (lysophosphatidylcholine acyltransferase 3)
- LRAT (lecithin retinol acyltransferase)
- LYPLA1 (lysophospholipase 1)
- LYPLA2 (lysophospholipase 2)
- MOGAT2 (monoacylglycerol O-acyltransferase 2)
- PCTP (phosphatidylcholine transfer protein)
- PCYT1A (phosphate cytidylyltransferase 1A, choline)
- PCYT1B (phosphate cytidylyltransferase 1B, choline)
- PEBP1 (phosphatidylethanolamine binding protein 1)
- PEBP4 (phosphatidylethanolamine binding protein 4)
- PEMT (phosphatidylethanolamine N-methyltransferase)
- PITPNA (phosphatidylinositol transfer protein alpha)
- PITPNB (phosphatidylinositol transfer protein beta)
- PITPNM1 (phosphatidylinositol transfer protein membrane associated 1)
- PITPNM2 (phosphatidylinositol transfer protein membrane associated 2)
- PITPNM3 (PITPNM family member 3)
- PLA2G10 (phospholipase A2 group X)
- PLA2G12A (phospholipase A2 group XIIA)
- PLA2G12B (phospholipase A2 group XIIB)
- PLA2G15 (phospholipase A2 group XV)
- PLA2G1B (phospholipase A2 group IB)
- PLA2G2A (phospholipase A2 group IIA)
- PLA2G2C (phospholipase A2 group IIC)
- PLA2G2D (phospholipase A2 group IID)
- PLA2G2E (phospholipase A2 group IIE)
- PLA2G2F (phospholipase A2 group IIF)
- PLA2G3 (phospholipase A2 group III)
- PLA2G4A (phospholipase A2 group IVA)
- PLA2G4B (phospholipase A2 group IVB)
- PLA2G4C (phospholipase A2 group IVC)
- PLA2G4D (phospholipase A2 group IVD)
- PLA2G4E (phospholipase A2 group IVE)
- PLA2G4F (phospholipase A2 group IVF)
- PLA2G5 (phospholipase A2 group V)
- PLA2G6 (phospholipase A2 group VI)
- PLB1 (phospholipase B1)
- PLCD3 (phospholipase C delta 3)
- PLD1 (phospholipase D1)
- PLD2 (phospholipase D2)
- PLD3 (phospholipase D family member 3)
- PLD4 (phospholipase D family member 4)
- PLD6 (phospholipase D family member 6)
- PLSCR1 (phospholipid scramblase 1)
- PLSCR2 (phospholipid scramblase 2)
- PLSCR3 (phospholipid scramblase 3)
- PLSCR4 (phospholipid scramblase 4)
- PLSCR5 (phospholipid scramblase family member 5)
- PLTP (phospholipid transfer protein)
- PNPLA6 (patatin like domain 6, lysophospholipase)
- PTDSS1 (phosphatidylserine synthase 1)
- SCGB1A1 (secretoglobin family 1A member 1)
- SGMS1 (sphingomyelin synthase 1)
- SGMS2 (sphingomyelin synthase 2)
